# BL4548 (HMG20B)

Organism: Homo sapiens
Source: Harmonizome dataset NURSA Protein Complexes
Set type: protein complex
Association: protein-protein complex associations by identification of protein in complex recovered using IP-MS
Measurement: protein complex by immuno-precipitation followed by mass spectrometry

Genes (231):
PLOD3, FUS, RARS1, HYOU1, CHD4, CAPG, MAGED2, RCOR1, RFC3, TARDBP, PCMTD1, GATAD2A, QKI, RPL23AP5, RFC2, EXOSC7, TRIP13, CNOT6, SENP3, DSP, SAMD1, EMSY, LMNA, DDX52, MAP2K2,
NUP58, CSNK1E, HNRNPK, CHD8, ZBED1, NELFA, RFX1, HCFC1, RXRB, SMC1A, TPR, CCT5, SRP68, RPL18, ZBTB21, S100A7, ANLN, SEPTIN2, SEPTIN9, DLAT, SPTAN1, GTPBP1, FUBP1, H2AC25, INTS4,
TUBA1C, SCAF8, SCAF4, LTV1, CNOT2, SPAG5, KPNB1, LMO7, ASTE1, TTF2, HSP90AA1, CLTC, DDX46, NCOR1, ACTG1, RFC1, NR2C2, DDIT4, CAPZB, CKAP5, CNN2, SEPTIN7, LRRC40, DIDO1, XRCC6,
MAD1L1, RFC4, DDX3X, GTF3C5, RPL5, KAT7, ELOB, ZNF217, HMG20A, H4C4, DCD, NDRG1, TUBB2B, HSPA5, VCP, HNRNPR, PHGDH, EPRS1, RPS14, RACGAP1, HNRNPA1, CNOT12, RFC5, DIAPH1, SFPQ,
NUP214, HLTF, POP1, PATL1, PLEKHG1, ARHGEF2, LDLRAP1, DIAPH3, KIFC1, RPS18, TLN1, VIM, U2AF1, CDC5L, RBM14, CCT8, INTS1, EEF1D, SMARCA4, RCOR3, RPL24, GSE1, KDM1A, NUMA1, CDKN2AIP,
TBC1D15, PDHA2, PIAS2, PRC1, MYL6, RBM39, NUP153, COPZ1, HSPA9, RXRA, EPB41L2, HNRNPF, SIN3A, HMG20B, POLDIP3, HMGCS1, DDX21, IRX4, TUBB, U2AF2, HSPA1L, PHF21A, TUBB4B, CNOT3, HSPD1,
HSPA1B, ACTL6A, CLASP1, NPM1, DNTTIP1, PDHB, KPNA2, RFX5, HSP90AB1, MTA3, NOLC1, CTBP1, KIF14, CCT3, EBNA1BP2, RIF1, CLTCL1, CNOT1, PDHA1, ARFGAP3, PPP2CB, EEF1A1, TANC1, SMC3, ACTN4,
LMNB1, PCBP2, PNO1, CLASP2, HSPA8, RPLP0, RPS3, GATAD2B, RRM2, TOP2A, PUM1, EIF4A3, RPL12, CCT4, HNRNPM, CCNB1, SMARCC2, GTF2I, MATR3, ZNF516, FIP1L1, MELK, GRB10, LARS1, VPS52,
RFX2, ZNF687, HNRNPU, PCBP1, FLNA, TUBA4A, CAMSAP2, EIF4A2, TUBB3, KIF22, EHMT1, WIZ, CCT6A, TAF6, HNRNPC, HDAC2, DDX5, MTA2, MKI67, AIP, RANGAP1, DDB1, RBBP5, SYMPK, HIRA,
RRN3, MEN1, DDX17, HSPA6, NR2C1, ANXA2
